microRNA set: U1 snRNA binding (GO:0030619)
Species: Mus musculus
Database: miEAA, GO Annotations indirect mature

microRNAs (4):
- mmu-miR-125b-1-3p
- mmu-miR-136-5p
- mmu-miR-181a-5p
- mmu-miR-223-3p
